Organism: Xenopus tropicalis
Source: Alliance of Genome Resources disease annotations
Evidence codes: IEA electronic annotation

Associated genes (57):
- txlna (taxilin alpha): implicated via orthology, IEA based on TXLNA (Hsa)
- stat4 (signal transducer and activator of transcription 4): implicated via orthology, IEA based on STAT4 (Hsa)
- il18 (interleukin 18 gene 1): marker via orthology, IEA based on IL18 (Hsa)
- LOC100494903 (intercellular adhesion molecule 5): marker via orthology, IEA based on ICAM1 (Hsa)
- selp (selectin P): marker via orthology, IEA based on SELP (Hsa)
- LOC105947414 (adapter protein CIKS): implicated via orthology, IEA based on Traf3ip2 (Mmu)
- nfkbia (NFKB inhibitor alpha): implicated via orthology, IEA based on Nfkbia (Mmu)
- hmox1 (heme oxygenase 1): marker via orthology, IEA based on Hmox1 (Rno)
- crp.1 (C-reactive protein, pentraxin-related, gene 1): marker via orthology, IEA based on CRP (Hsa)
- ca1 (carbonic anhydrase I): implicated via orthology, IEA based on CA1 (Hsa)
- cd40lg: marker via orthology, IEA based on CD40LG (Hsa)
- apcs.2 (amyloid P component, serum, gene 2): marker via orthology, IEA based on CRP (Hsa)
- pon2 (paraoxonase 2): marker via orthology, IEA based on PON1 (Hsa)
- il6 (interleukin 6): marker via orthology, IEA based on IL6 (Hsa) | implicated via orthology, IEA based on IL6 (Hsa)
- ptpn22 (protein tyrosine phosphatase non-receptor type 22): implicated via orthology, IEA based on PTPN22 (Hsa)
- sell (selectin L): marker via orthology, IEA based on SELP (Hsa)
- lta (lymphotoxin alpha): marker via orthology, IEA based on LTA (Hsa) | implicated via orthology, IEA based on LTA (Hsa)
- tnfsf13b (TNF superfamily member 13b): implicated via orthology, IEA based on Tnfsf13b (Mmu)
- tgfb1 (transforming growth factor beta 1): implicated via orthology, IEA based on Tgfb1 (Mmu)
- hnrnph1 (heterogeneous nuclear ribonucleoprotein H1): implicated via orthology, IEA based on HNRNPH1 (Hsa)
- id3 (inhibitor of DNA binding 3, HLH protein): implicated via orthology, IEA based on Id3 (Mmu)
- LOC100491214 (matrix metalloproteinase-18): marker via orthology, IEA based on MMP3 (Hsa)
- muc19 (mucin 19, oligomeric): marker via orthology, IEA based on MUC19 (Hsa)
- LOC108647333 (mucin-2-like): marker via orthology, IEA based on MUC5AC (Hsa)
- ccr7 (C-C motif chemokine receptor 7): implicated via orthology, IEA based on Ccr7 (Mmu)
- LOC116412004 (mucin-16-like): marker via orthology, IEA based on MUC16 (Hsa)
- aire (autoimmune regulator): implicated via orthology, IEA based on Aire (Mmu)
- nefl (neurofilament light chain): marker via orthology, IEA based on NEFL (Hsa)
- rorc (RAR related orphan receptor C): implicated via orthology, IEA based on Rorc (Mmu)
- LOC100494743 (intercellular adhesion molecule 5): marker via orthology, IEA based on ICAM1 (Hsa)
- LOC100489735 (matrix metalloproteinase-18): marker via orthology, IEA based on MMP3 (Hsa)
- cyp19a1 (cytochrome P450 family 19 subfamily A member 1): implicated via orthology, IEA based on Cyp19a1 (Mmu)
- mhc2-daa (major histocompatibility complex, class II, DA alpha): implicated via orthology, IEA based on HLA-DQA1 (Hsa)
- vim (vimentin): implicated via orthology, IEA based on VIM (Hsa)
- cyp1a1 (cytochrome P450 family 1 subfamily A member 1): implicated via orthology, IEA based on CYP1A1 (Hsa)
- apcs.3 (amyloid P component, serum gene 1): marker via orthology, IEA based on CRP (Hsa)
- bdnf (brain-derived neurotrophic factor): marker via orthology, IEA based on BDNF (Hsa)
- il10 (interleukin 10): implicated via orthology, IEA based on IL10 (Hsa)
- apoe (apolipoprotein E): implicated via orthology, IEA based on APOE (Hsa)
- mmp9.2 (matrix metallopeptidase 9 gene 2): marker via orthology, IEA based on MMP9 (Hsa)
- LOC100496716 (interleukin-18): marker via orthology, IEA based on IL18 (Hsa)
- cast (calpastatin): implicated via orthology, IEA based on CAST (Hsa)
- ifng (interferon gamma): marker via orthology, IEA based on IFNG (Hsa)
- st14 (suppression of tumorigenicity 14): implicated via orthology, IEA based on St14 (Mmu)
- ca2 (carbonic anhydrase 2): implicated via orthology, IEA based on CA2 (Hsa)
- gdnf (glial cell derived neurotrophic factor): marker via orthology, IEA based on GDNF (Hsa)
- crp.2 (C-reactive protein, pentraxin-related, gene 2): marker via orthology, IEA based on CRP (Hsa)
- satb1 (SATB homeobox 1): implicated via orthology, IEA based on Satb1 (Mmu)
- mhc2-dab (major histocompatibility complex, class II, DA beta): implicated via orthology, IEA based on HLA-DQB1 (Hsa), HLA-DRB1 (Hsa); IEA based on HLA-DQB1 (Hsa)
- ctla4 (cytotoxic T-lymphocyte associated protein 4): implicated via orthology, IEA based on CTLA4 (Hsa) | marker via orthology, IEA based on CTLA4 (Hsa)
- muc5ac (mucin 5AC, oligomeric mucus/gel-forming): marker via orthology, IEA based on MUC5AC (Hsa)
- ccr2 (chemokine (C-C motif) receptor 2): implicated via orthology, IEA based on CCR5 (Hsa)
- fas (Fas cell surface death receptor): implicated via orthology, IEA based on Fas (Mmu) | marker via orthology, IEA based on FAS (Hsa)
- tnf (tumor necrosis factor): implicated via orthology, IEA based on TNF (Hsa) | marker via orthology, IEA based on Tnf (Rno)
- thbs1 (thrombospondin 1): implicated via orthology, IEA based on Thbs1 (Mmu)
- e2f1 (E2F transcription factor 1): implicated via orthology, IEA based on E2f1 (Mmu)
- map3k14 (mitogen-activated protein kinase kinase kinase 14): implicated via orthology, IEA based on Map3k14 (Mmu)

Disease: Sjogren's syndrome
An autoimmune disease that involves attack of immune cells which destroy the exocrine glands that produce tears and saliva.
Identifier: DOID:12894
Synonyms: Sicca Syndrome; Sjogren Syndrome; Sjögren syndrome; xerodermosteosis
Parent terms: is a autoimmune disease of exocrine system; is a dry eye syndrome; is a rheumatoid arthritis; is a Xerostomia
